Set: GRM7-AS2
Species: Homo sapiens
Database: Enrichr library lncHUB lncRNA Co-Expression
Set type: genes whose expression correlates most with the named gene across public RNA-seq samples
Resource: https://amp.pharm.mssm.edu/lnchub/

Genes (100):
KLK3, ARHGAP6, TTC6, GK5, KCNN2, DEFB121, TUT7, ZNF761, TMEM178A, PRSS48, OR51A7, MIA3, PLA2G7, ERG, DDI2, GUCY1A1, CPNE4, KCNC2, OR51D1, FOXA1, PGM3, ARFGAP3, GOLGB1, OR51C1, CENPN,
STEAP2, PBOV1, HOMER2, USP9Y, TXNDC16, FOLH1, SAMD13, SERINC5, ATP6V1G1, SPOCK1, OR51F1, ELK4, POTEH, HOXB13, PLA2G2A, NKX3-1, SMIM31, REXO2, STEAP4, PRR16, SLC44A4, PABPC1L2B, CUX2, ARHGEF38, RNF41,
ZNF649, PPP3CA, ZNF577, PRAC1, POTEG, PM20D2, RAB3B, PLPP1, PNPLA7, SEC22C, SH3RF1, LCLAT1, TDRD1, CDYL2, TMPRSS2, PABPC1L2A, SLC10A7, TRPV6, PDE9A, BEND4, CFAP69, STEAP1, GRM7, TDRD6, CAB39L,
PMEPA1, RALGAPA2, MTREX, SLC30A4, ATP2C1, ACACA, KCNG3, OR51T1, NEDD4L, ZNF350, ZNF613, CACNA1D, MALT1, SPDEF, POTEM, PPM1H, ZNF615, NAALADL2, OR51E2, OR51S1, RERE, TESK2, ARFGEF3, NWD1, ADRB1
